Organism: Gallus gallus
Source: Gene Ontology annotations
Aspect: biological process
Evidence codes: IEA electronic annotation

Genes annotated directly (1):
- BACH2 (BTB domain and CNC homolog 2): involved in, IEA

GO term: primary adaptive immune response involving T cells and B cells
An adaptive immune response mediated by naive T or B cells against an antigen not previously encountered by immune system.
Identifier: GO:0090721
Parent terms: is a adaptive immune response based on somatic recombination of immune receptors built from immunoglobulin superfamily domains; is a primary adaptive immune response
